Organism: Danio rerio
Source: Alliance of Genome Resources disease annotations
Evidence codes: IEA electronic annotation

Associated genes (1):
- rnf2 (ring finger protein 2): implicated via orthology, IEA based on RNF2 (Hsa), Sce (Dme)

Disease: Luo-Schoch-Yamamoto syndrome
A autosomal dominant intellectual developmental disorder characterized by global developmental delay and impaired intellectual development apparent from infancy that has material basis in heterozygous mutation in the RNF2 gene on chromosome 1q25.
Identifier: DOID:0070416
Synonyms: LUSYAM; RNF2-ASSOCIATED NEURODEVELOPMENTAL CONDITION
Parent terms: is a autosomal dominant intellectual developmental disorder
